# larval central nervous system remodeling

Organism: Drosophila melanogaster
Source: Gene Ontology annotations
Aspect: biological process
Evidence codes: IGI genetic interaction; IMP mutant phenotype; TAS traceable author statement

Reorganization of the pre-existing, functional larval central nervous system into one that can serve the novel behavioral needs of the adult. An example of this process is found in Drosophila melanogaster.

Genes annotated directly (6):
- grim (grim): involved in, TAS PMID:10821983
- EcR (Ecdysone receptor): involved in, TAS PMID:10821983; IMP PMID:16354717; IMP PMID:19710167
- spin (spinster): involved in, IMP PMID:11340170
- rpr (reaper): involved in, TAS PMID:10821983
- chic (chickadee): involved in, IGI with cib PMID:11030623
- cib (ciboulot): involved in, IMP PMID:11030623

Identifier: GO:0035193
Synonyms: central nervous system metamorphosis; CNS metamorphosis; larval central nervous system remodelling
Parent terms: is a post-embryonic animal morphogenesis; part of instar larval or pupal development; part of central nervous system development
